GOBP_3_UTR_MEDIATED_MRNA_DESTABILIZATION
Homo sapiens, MSigDB 2026.2.Hs, GO biological process

3'-UTR-mediated mRNA destabilization

Exact source: GO:0061158

Members (23):
- CPEB3 (cytoplasmic polyadenylation element binding protein 3)
- DHX36 (DEAH-box helicase 36)
- DND1 (DND microRNA-mediated repression inhibitor 1)
- HNRNPD (heterogeneous nuclear ribonucleoprotein D)
- KHNYN (KH and NYN domain containing)
- KHSRP (KH-type splicing regulatory protein)
- MOV10 (Mov10 RNA helicase)
- NYNRIN (NYN domain and retroviral integrase containing)
- PLEKHN1 (pleckstrin homology domain containing N1)
- PUM1 (pumilio RNA binding family member 1)
- PUM2 (pumilio RNA binding family member 2)
- RBM24 (RNA binding motif protein 24)
- RC3H1 (ring finger and CCCH-type domains 1)
- TARDBP (TAR DNA binding protein)
- TRIM71 (tripartite motif containing 71)
- UPF1 (UPF1 RNA helicase and ATPase)
- ZC3H12A (zinc finger CCCH-type containing 12A)
- ZC3H12B (zinc finger CCCH-type containing 12B)
- ZC3H12C (zinc finger CCCH-type containing 12C)
- ZC3H12D (zinc finger CCCH-type containing 12D)
- ZFP36 (ZFP36 zinc finger CCCH-type)
- ZFP36L1 (ZFP36 like 1 zinc finger CCCH-type)
- ZFP36L2 (ZFP36 like 2 zinc finger CCCH-type)
